phagocytic vesicle
Danio rerio, Gene Ontology annotations

A membrane-bounded intracellular vesicle that arises from the ingestion of particulate material by phagocytosis.

Identifier: GO:0045335
Synonyms: phagosome
Parent terms: is a endocytic vesicle
Child terms with annotated genes: phagocytic vesicle membrane (21)
Aspect: cellular component
Evidence codes: IBA biological aspect of ancestor; IEA electronic annotation; ISS sequence or structural similarity

Genes annotated directly (1):
- srgap2 (SLIT-ROBO Rho GTPase activating protein 2): located in, ISS; IEA

Genes annotated directly: located in, IEA (5):
appl1, mtor, rab14l, rab20, si:dkey-13a21.4

Genes annotated directly: is active in, IBA (4):
- rab11fip5a (RAB11 family interacting protein 5a (class I))
- rab11fip5b (RAB11 family interacting protein 5b (class I))
- rab34b (RAB34, member RAS oncogene family b)
- rab9b (RAB9B, member RAS oncogene family)

Further genes annotated to more specific terms (18):
- dnm1b (dynamin 1b)
- dnm3a (dynamin 3a)
- inpp5b (inositol polyphosphate-5-phosphatase B)
- mpeg1.2 (macrophage expressed 1, tandem duplicate 2)
- mpeg1.3 (macrophage expressed 1, tandem duplicate 3)
- ocrl (OCRL inositol polyphosphate-5-phosphatase)
- pikfyve (phosphoinositide kinase, FYVE finger containing)
- pip4p1a (phosphatidylinositol-4,5-bisphosphate 4-phosphatase 1a)
- pip4p1b (phosphatidylinositol-4,5-bisphosphate 4-phosphatase 1b)
- pip4p2 (phosphatidylinositol-4,5-bisphosphate 4-phosphatase 2)
- rab11a (RAB11a, member RAS oncogene family)
- rab31 (RAB31, member RAS oncogene family)
- slc15a2 (solute carrier family 15 member 2)
- slc48a1a (solute carrier family 48 member 1a)
- slc48a1b (solute carrier family 48 member 1b)
- syt7a (synaptotagmin VIIa)
- syt7b (synaptotagmin VIIb)
- vamp7 (vesicle associated membrane protein 7)
